# homoisocitrate dehydrogenase activity

Organism: Candida tropicalis MYA-3404
Source: Gene Ontology annotations
Aspect: molecular function
Evidence codes: IEA electronic annotation

Catalysis of the reaction: NAD+ + 3-carboxy-2-hydroxyadipate = NADH + H+ + CO2 + 2-keto-adipate.

Genes annotated directly (1):
- LYS12 (homoisocitrate dehydrogenase): enables, IEA

Identifier: GO:0047046
Synonyms: 3-carboxy-2-hydroxyadipate dehydrogenase activity
Parent terms: is a oxidoreductase activity, acting on the CH-OH group of donors, NAD or NADP as acceptor
